Gene list: Driver genes in PAAD
Species: Homo sapiens
Database: IntOGen compendium of mutational cancer drivers
Parent terms: is a Cancer driver genes, all tumour types

Drivers (64):
- KMT2D (lysine methyltransferase 2D): loss of function, (7% of 140 samples, CPTAC_WXS_PAAD_2021); (3% of 131 samples, ICGC_WGS_PAAD_PACA_AU_2019); 1 more
- KRAS (KRas proto-oncogene, GTPase): activating, (90% of 140 samples, CPTAC_WXS_PAAD_2021); (94% of 48 samples, ICGC_WXS_PAAD_PACA_CA_2019); 5 more
- ALPK1 (alpha kinase 1): activating, (3% of 140 samples, CPTAC_WXS_PAAD_2021)
- CTNND2 (catenin delta 2): activating, (3% of 232 samples, PCAWG_WGS_PANC_ADENOCA)
- ARID2 (AT-rich interaction domain 2): loss of function, (2% of 131 samples, ICGC_WGS_PAAD_PACA_AU_2019)
- BRCA2 (BRCA2 DNA repair associated): loss of function, (2% of 131 samples, ICGC_WGS_PAAD_PACA_AU_2019)
- SETD1B (SET domain containing 1B, histone lysine methyltransferase): loss of function, (2% of 134 samples, ICGC_WXS_PAAD_PACA_AU_2019)
- CTNNA2 (catenin alpha 2): activating, (5% of 140 samples, CPTAC_WXS_PAAD_2021)
- ACVR1B (activin A receptor type 1B): loss of function, (2% of 140 samples, CPTAC_WXS_PAAD_2021); (3% of 61 samples, ICGC_WGS_PAAD_PACA_CA_2019); 2 more
- NCOA1 (nuclear receptor coactivator 1): ambiguous mode, (4% of 140 samples, CPTAC_WXS_PAAD_2021)
- SMAD3 (SMAD family member 3): loss of function, (2% of 131 samples, ICGC_WGS_PAAD_PACA_AU_2019)
- RBM10 (RNA binding motif protein 10): loss of function, (4% of 140 samples, CPTAC_WXS_PAAD_2021); (3% of 131 samples, ICGC_WGS_PAAD_PACA_AU_2019); 2 more
- SMAD4 (SMAD family member 4): loss of function, (16% of 140 samples, CPTAC_WXS_PAAD_2021); (10% of 48 samples, ICGC_WXS_PAAD_PACA_CA_2019); 5 more
- IRS4 (insulin receptor substrate 4): loss of function, (1% of 176 samples, TCGA_WXS_PAAD)
- BCOR (BCL6 corepressor): loss of function, (3% of 140 samples, CPTAC_WXS_PAAD_2021)
- KDM5C (lysine demethylase 5C): activating, (2% of 131 samples, ICGC_WGS_PAAD_PACA_AU_2019)
- FAT3 (FAT atypical cadherin 3): loss of function, (8% of 131 samples, ICGC_WGS_PAAD_PACA_AU_2019) | activating, (4% of 134 samples, ICGC_WXS_PAAD_PACA_AU_2019)
- SMARCA4 (SWI/SNF related BAF chromatin remodeling complex subunit ATPase 4): activating, (3% of 140 samples, CPTAC_WXS_PAAD_2021); (6% of 48 samples, ICGC_WXS_PAAD_PACA_CA_2019); 2 more
- PIK3CA (phosphatidylinositol-4,5-bisphosphate 3-kinase catalytic subunit alpha): activating, (2% of 140 samples, CPTAC_WXS_PAAD_2021); (3% of 176 samples, TCGA_WXS_PAAD)
- KMT2A (lysine methyltransferase 2A): ambiguous mode, (3% of 140 samples, CPTAC_WXS_PAAD_2021)
- KMT2C (lysine methyltransferase 2C): loss of function, (5% of 140 samples, CPTAC_WXS_PAAD_2021); (7% of 61 samples, ICGC_WGS_PAAD_PACA_CA_2019); 3 more
- DCC (DCC netrin 1 receptor): loss of function, (5% of 61 samples, ICGC_WGS_PAAD_PACA_CA_2019)
- WT1 (WT1 transcription factor): loss of function, (2% of 232 samples, PCAWG_WGS_PANC_ADENOCA)
- MAP2K4 (mitogen-activated protein kinase kinase 4): loss of function, (4% of 232 samples, PCAWG_WGS_PANC_ADENOCA)
- FAT1 (FAT atypical cadherin 1): activating, (8% of 48 samples, ICGC_WXS_PAAD_PACA_CA_2019); (3% of 131 samples, ICGC_WGS_PAAD_PACA_AU_2019)
- CSMD3 (CUB and Sushi multiple domains 3): loss of function, (7% of 61 samples, ICGC_WGS_PAAD_PACA_CA_2019); (5% of 232 samples, PCAWG_WGS_PANC_ADENOCA)
- GNAS (GNAS complex locus): activating, (6% of 48 samples, ICGC_WXS_PAAD_PACA_CA_2019); (5% of 61 samples, ICGC_WGS_PAAD_PACA_CA_2019); 2 more
- CDKN2A (cyclin dependent kinase inhibitor 2A): loss of function, (15% of 140 samples, CPTAC_WXS_PAAD_2021); (10% of 48 samples, ICGC_WXS_PAAD_PACA_CA_2019); 5 more
- PTPN3 (protein tyrosine phosphatase non-receptor type 3): loss of function, (5% of 61 samples, ICGC_WGS_PAAD_PACA_CA_2019)
- TGFBR2 (transforming growth factor beta receptor 2): loss of function, (4% of 140 samples, CPTAC_WXS_PAAD_2021); (6% of 134 samples, ICGC_WXS_PAAD_PACA_AU_2019); 2 more | activating, (5% of 61 samples, ICGC_WGS_PAAD_PACA_CA_2019)
- COL1A1 (collagen type I alpha 1 chain): loss of function, (1% of 176 samples, TCGA_WXS_PAAD)
- CDH10 (cadherin 10): activating, (5% of 61 samples, ICGC_WGS_PAAD_PACA_CA_2019)
- FBLN2 (fibulin 2): activating, (2% of 131 samples, ICGC_WGS_PAAD_PACA_AU_2019) | loss of function, (1% of 134 samples, ICGC_WXS_PAAD_PACA_AU_2019)
- PTPRD (protein tyrosine phosphatase receptor type D): activating, (4% of 48 samples, ICGC_WXS_PAAD_PACA_CA_2019)
- ZNF521 (zinc finger protein 521): activating, (4% of 134 samples, ICGC_WXS_PAAD_PACA_AU_2019)
- U2AF1 (U2 small nuclear RNA auxiliary factor 1): activating, (2% of 131 samples, ICGC_WGS_PAAD_PACA_AU_2019); (2% of 134 samples, ICGC_WXS_PAAD_PACA_AU_2019); 2 more
- CXCR4 (C-X-C motif chemokine receptor 4): activating, (1% of 134 samples, ICGC_WXS_PAAD_PACA_AU_2019)
- SETD2 (SET domain containing 2, histone lysine methyltransferase): activating, (6% of 48 samples, ICGC_WXS_PAAD_PACA_CA_2019) | loss of function, (3% of 232 samples, PCAWG_WGS_PANC_ADENOCA)
- FCRL4 (Fc receptor like 4): loss of function, (2% of 131 samples, ICGC_WGS_PAAD_PACA_AU_2019)
- TP53 (tumor protein p53): loss of function, (59% of 140 samples, CPTAC_WXS_PAAD_2021); (54% of 48 samples, ICGC_WXS_PAAD_PACA_CA_2019); 5 more
- COL6A6 (collagen type VI alpha 6 chain): loss of function, (5% of 61 samples, ICGC_WGS_PAAD_PACA_CA_2019)
- ACVR2A (activin A receptor type 2A): loss of function, (5% of 61 samples, ICGC_WGS_PAAD_PACA_CA_2019); (2% of 131 samples, ICGC_WGS_PAAD_PACA_AU_2019); 1 more
- SETDB1 (SET domain bifurcated histone lysine methyltransferase 1): activating, (4% of 48 samples, ICGC_WXS_PAAD_PACA_CA_2019)
- ARID1A (AT-rich interaction domain 1A): loss of function, (6% of 140 samples, CPTAC_WXS_PAAD_2021); (4% of 48 samples, ICGC_WXS_PAAD_PACA_CA_2019); 5 more
- FMN2 (formin 2): loss of function, (2% of 140 samples, CPTAC_WXS_PAAD_2021)
- PTPRT (protein tyrosine phosphatase receptor type T): loss of function, (3% of 61 samples, ICGC_WGS_PAAD_PACA_CA_2019)
- SF3B1 (splicing factor 3b subunit 1): activating, (2% of 131 samples, ICGC_WGS_PAAD_PACA_AU_2019); (3% of 232 samples, PCAWG_WGS_PANC_ADENOCA)
- NF2 (NF2, moesin-ezrin-radixin like (MERLIN) tumor suppressor): activating, (3% of 134 samples, ICGC_WXS_PAAD_PACA_AU_2019)
- RNF43 (ring finger protein 43): loss of function, (4% of 140 samples, CPTAC_WXS_PAAD_2021); (4% of 131 samples, ICGC_WGS_PAAD_PACA_AU_2019); 2 more | activating, (6% of 48 samples, ICGC_WXS_PAAD_PACA_CA_2019); (3% of 134 samples, ICGC_WXS_PAAD_PACA_AU_2019)
- LPA (lipoprotein(a)): loss of function, (6% of 48 samples, ICGC_WXS_PAAD_PACA_CA_2019)
- ARID1B (AT-rich interaction domain 1B): activating, (6% of 48 samples, ICGC_WXS_PAAD_PACA_CA_2019)
- DROSHA (drosha ribonuclease III): loss of function, (3% of 61 samples, ICGC_WGS_PAAD_PACA_CA_2019)
- LATS1 (large tumor suppressor kinase 1): loss of function, (1% of 176 samples, TCGA_WXS_PAAD)
- MARK2 (microtubule affinity regulating kinase 2): loss of function, (2% of 134 samples, ICGC_WXS_PAAD_PACA_AU_2019)
- FBXW7 (F-box and WD repeat domain containing 7): loss of function, (2% of 134 samples, ICGC_WXS_PAAD_PACA_AU_2019); (1% of 232 samples, PCAWG_WGS_PANC_ADENOCA); 1 more
- ATM (ATM serine/threonine kinase): loss of function, (4% of 140 samples, CPTAC_WXS_PAAD_2021); (3% of 61 samples, ICGC_WGS_PAAD_PACA_CA_2019); 2 more | activating, (3% of 131 samples, ICGC_WGS_PAAD_PACA_AU_2019); (3% of 134 samples, ICGC_WXS_PAAD_PACA_AU_2019)
- FAM135B (family with sequence similarity 135 member B): loss of function, (3% of 176 samples, TCGA_WXS_PAAD)
- PEG3 (paternally expressed 3): loss of function, (6% of 48 samples, ICGC_WXS_PAAD_PACA_CA_2019)
- NFATC2 (nuclear factor of activated T cells 2): activating, (1% of 232 samples, PCAWG_WGS_PANC_ADENOCA)
- LRP1B (LDL receptor related protein 1B): activating, (11% of 61 samples, ICGC_WGS_PAAD_PACA_CA_2019); (4% of 131 samples, ICGC_WGS_PAAD_PACA_AU_2019); 1 more | loss of function, (6% of 232 samples, PCAWG_WGS_PANC_ADENOCA)
- CUX1 (cut like homeobox 1): activating, (3% of 61 samples, ICGC_WGS_PAAD_PACA_CA_2019)
- KDM6A (lysine demethylase 6A): activating, (7% of 61 samples, ICGC_WGS_PAAD_PACA_CA_2019); (3% of 232 samples, PCAWG_WGS_PANC_ADENOCA) | loss of function, (2% of 131 samples, ICGC_WGS_PAAD_PACA_AU_2019); (2% of 176 samples, TCGA_WXS_PAAD)
- ARHGAP5 (Rho GTPase activating protein 5): loss of function, (1% of 134 samples, ICGC_WXS_PAAD_PACA_AU_2019)
- BCORL1 (BCL6 corepressor like 1): loss of function, (2% of 134 samples, ICGC_WXS_PAAD_PACA_AU_2019)
